Set: Hyper-IgD syndrome
Species: Homo sapiens
Database: Enrichr library Rare Diseases AutoRIF Gene Lists
Set type: genes associated with a disease
Resource: https://amp.pharm.mssm.edu/geneshot/

Genes (122):
- RAB28 (RAB28, member RAS oncogene family)
- GRID2 (glutamate ionotropic receptor delta type subunit 2)
- MMAB (metabolism of cobalamin associated B)
- SAG (S-antigen visual arrestin)
- CD40 (CD40 molecule)
- BCR (BCR activator of RhoGEF and GTPase)
- MVD (mevalonate diphosphate decarboxylase)
- CDC42 (cell division cycle 42)
- FADS1 (fatty acid desaturase 1)
- STAT3 (signal transducer and activator of transcription 3)
- ATG7 (autophagy related 7)
- GIP (gastric inhibitory polypeptide)
- CD80 (CD80 molecule)
- TNF (tumor necrosis factor)
- SEC23B (SEC23 homolog B, COPII component)
- KLHL27 (kelch like family member 27)
- C2 (complement C2)
- AICDA (activation induced cytidine deaminase)
- TNR (tenascin R)
- CCL2 (C-C motif chemokine ligand 2)
- CARD14 (caspase recruitment domain family member 14)
- DSP (desmoplakin)
- RAB7A (RAB7A, member RAS oncogene family)
- NLRC4 (NLR family CARD domain containing 4)
- PDE6D (phosphodiesterase 6D)
- SREBF1 (sterol regulatory element binding transcription factor 1)
- CD38 (CD38 molecule)
- BCL11B (BCL11 transcription factor B)
- CD4 (CD4 molecule)
- CAPS2 (calcyphosine 2)
- LAT (linker for activation of T cells)
- CD19 (CD19 molecule)
- C5 (complement C5)
- MVK (mevalonate kinase)
- PSTPIP1 (proline-serine-threonine phosphatase interacting protein 1)
- MTOR (mechanistic target of rapamycin kinase)
- APOE (apolipoprotein E)
- INHA (inhibin subunit alpha)
- RPGR (retinitis pigmentosa GTPase regulator)
- TNFSF13B (TNF superfamily member 13b)
- PMVK (phosphomevalonate kinase)
- TNFRSF1A (TNF receptor superfamily member 1A)
- IL18 (interleukin 18)
- SP1 (Sp1 transcription factor)
- BABAM2 (BRISC and BRCA1 A complex member 2)
- GLP1R (glucagon like peptide 1 receptor)
- KCTD10 (potassium channel tetramerization domain containing 10)
- AIPL1 (AIP like 1 HSP90 co-chaperone)
- RAG1 (recombination activating 1)
- PEX5 (peroxisomal biogenesis factor 5)
- IL10 (interleukin 10)
- LIPC (lipase C, hepatic type)
- POLE (DNA polymerase epsilon, catalytic subunit)
- TNN (tenascin N)
- G6PD (glucose-6-phosphate dehydrogenase)
- RHO (rhodopsin)
- SAA1 (serum amyloid A1)
- PTX3 (pentraxin 3)
- NLRP1 (NLR family pyrin domain containing 1)
- CASP3 (caspase 3)
- KIN (Kin17 DNA and RNA binding protein)
- IL1B (interleukin 1 beta)
- C3 (complement C3)
- BTK (Bruton tyrosine kinase)
- CRP (C-reactive protein)
- NLRP12 (NLR family pyrin domain containing 12)
- UNG (uracil DNA glycosylase)
- CXCL12 (C-X-C motif chemokine ligand 12)
- RAG2 (recombination activating 2)
- IAPP (islet amyloid polypeptide)
- RAB14 (RAB14, member RAS oncogene family)
- CD86 (CD86 molecule)
- MEFV (MEFV innate immunity regulator, pyrin)
- MSC (musculin)
- CD27 (CD27 molecule)
- SREBF2 (sterol regulatory element binding transcription factor 2)
- IGF1 (insulin like growth factor 1)
- RAB1A (RAB1A, member RAS oncogene family)
- NOD2 (nucleotide binding oligomerization domain containing 2)
- AIM2 (absent in melanoma 2)
- RHOA (ras homolog family member A)
- CBLB (Cbl proto-oncogene B)
- CAPS (calcyphosine)
- LACC1 (laccase domain multifunctional purine nucleosidase 1)
- DPP4 (dipeptidyl peptidase 4)
- SERPING1 (serpin family G member 1)
- CARMIL1 (capping protein regulator and myosin 1 linker 1)
- CALCA (calcitonin related polypeptide alpha)
- ACADM (acyl-CoA dehydrogenase medium chain)
- STAT1 (signal transducer and activator of transcription 1)
- KRAS (KRas proto-oncogene, GTPase)
- NLRP3 (NLR family pyrin domain containing 3)
- BAD (BCL2 associated agonist of cell death)
- HMGCR (3-hydroxy-3-methylglutaryl-CoA reductase)
- S100A12 (S100 calcium binding protein A12)
- FDFT1 (farnesyl-diphosphate farnesyltransferase 1)
- ACSL1 (acyl-CoA synthetase long chain family member 1)
- ARC (activity regulated cytoskeleton associated protein)
- RAC1 (Rac family small GTPase 1)
- TLR2 (toll like receptor 2)
- ACAA1 (acetyl-CoA acyltransferase 1)
- IL4 (interleukin 4)
- CGN (cingulin)
- CYP51A1 (cytochrome P450 family 51 subfamily A member 1)
- CXCR4 (C-X-C motif chemokine receptor 4)
- CD2 (CD2 molecule)
- TNFAIP3 (TNF alpha induced protein 3)
- GRK1 (G protein-coupled receptor kinase 1)
- HP (haptoglobin)
- TLR4 (toll like receptor 4)
- TG (thyroglobulin)
- PKN2 (protein kinase N2)
- IL1RN (interleukin 1 receptor antagonist)
- TLE5 (TLE family member 5, transcriptional modulator)
- CD28 (CD28 molecule)
- SOD2 (superoxide dismutase 2)
- TAT (tyrosine aminotransferase)
- CASP1 (caspase 1)
- CD14 (CD14 molecule)
- XIAP (X-linked inhibitor of apoptosis)
- PKN1 (protein kinase N1)
- JAK1 (Janus kinase 1)
